# glycerol-3-phosphate dehydrogenase (quinone) activity

Organism: Dictyostelium discoideum
Source: Gene Ontology annotations
Aspect: molecular function
Evidence codes: IBA biological aspect of ancestor; IEA electronic annotation

Catalysis of the reaction: sn-glycerol 3-phosphate + a quinone = glycerone phosphate + a quinol.

Genes annotated directly (1):
- DDB_G0283951 (hypothetical protein): enables, IEA; IBA

Identifier: GO:0004368
Parent terms: is a oxidoreductase activity, acting on the CH-OH group of donors, quinone or similar compound as acceptor
